SEPTIN10 (Homo sapiens): relations recorded in curated interaction databases

SEPTIN10 interacts with ACAP3 (BioGRID) [PMID 33961781]; ADARB1 (BioGRID) [PMID 32433965]; AKAP9 (BioGRID) [PMID 34079125]; ALAD (BioGRID) [PMID 35831314]; ALMS1 (BioGRID) [PMID 34079125]; ANKRD26 (BioGRID) [PMID 34079125]; ANKRD28 (BioGRID) [PMID 34079125]; ANLN (IntAct/BioGRID) [PMID 26496610, 31586073]; APC (BioGRID) [PMID 34079125]; BRCA1 (BioGRID) [PMID 34591612]; C1orf198 (BioGRID) [PMID 34079125]; CCDC138 (BioGRID) [PMID 34079125]; CCDC22 (BioGRID) [PMID 34079125]; CCDC88A (BioGRID) [PMID 34079125]; CCP110 (BioGRID) [PMID 34079125]; CDC42 (BioGRID) [PMID 31871319]; CDC42BPA (BioGRID) [PMID 34079125]; CDC42EP1 (BioGRID) [PMID 34079125]; CDC42EP4 (IntAct/BioGRID) [PMID 26186194, 28514442, 33961781, 34079125]; CDK5RAP2 (BioGRID) [PMID 34079125]; CENPF (BioGRID) [PMID 34079125]; CEP131 (BioGRID) [PMID 34079125]; CEP152 (BioGRID) [PMID 34079125]; CEP192 (BioGRID) [PMID 34079125]; CEP350 (BioGRID) [PMID 34079125].
SEPTIN10 interacts with CEP44 (BioGRID) [PMID 34079125]; CEP55 (BioGRID) [PMID 34079125]; CFAP184 (BioGRID) [PMID 33961781]; CKAP2 (BioGRID) [PMID 34079125]; CLUAP1 (BioGRID) [PMID 29615496]; CNOT10 (BioGRID) [PMID 34079125]; CNTROB (BioGRID) [PMID 34079125]; CORO1C (BioGRID) [PMID 26344197]; CTBP1 (IntAct) [PMID 31041561]; CTSZ (BioGRID) [PMID 35831314]; CUL3 (BioGRID) [PMID 21145461]; DDX39A (BioGRID) [PMID 32393512]; DEPDC1B (BioGRID) [PMID 34079125]; DLG5 (BioGRID) [PMID 34079125]; DNAJA2 (BioGRID) [PMID 34079125]; DNMBP (BioGRID) [PMID 34079125]; DUSP16 (BioGRID) [PMID 33961781]; DVL1 (BioGRID) [PMID 34079125]; DVL2 (BioGRID) [PMID 34079125]; DVL3 (BioGRID) [PMID 34079125]; EGFR (IntAct/BioGRID) [PMID 35384245]; ENTR1 (BioGRID) [PMID 34079125]; EPHA5 (IntAct/BioGRID) [PMID 35384245]; EPHB2 (IntAct/BioGRID) [PMID 35384245]; EPRS1 (BioGRID) [PMID 34079125].
SEPTIN10 interacts with ERC1 (BioGRID) [PMID 34079125]; FGFR1 (IntAct/BioGRID) [PMID 35384245]; FGFR4 (IntAct/BioGRID) [PMID 35384245]; FKBP4 (BioGRID) [PMID 34079125]; GCC2 (BioGRID) [PMID 34079125]; GOLGB1 (BioGRID) [PMID 34079125]; H2AP (BioGRID) [PMID 32296183, 33961781]; HK2 (BioGRID) [PMID 26344197]; HSPA5 (IntAct/BioGRID) [PMID 26496610]; IFITM3 (BioGRID) [PMID 34709727]; IFT74 (BioGRID) [PMID 34079125]; IGF1R (IntAct/BioGRID) [PMID 35384245]; KIAA0753 (BioGRID) [PMID 34079125]; KIF13B (BioGRID) [PMID 34079125]; KIF15 (BioGRID) [PMID 34079125]; KIF16B (BioGRID) [PMID 34079125]; KIF20A (BioGRID) [PMID 34079125]; KIF20B (BioGRID) [PMID 34079125]; KIF7 (BioGRID) [PMID 34079125]; KIFBP (BioGRID) [PMID 34079125]; KRT38 (BioGRID) [PMID 33961781]; KRT8 (BioGRID) [PMID 34079125]; LINC01587 (BioGRID) [PMID 28514442, 33961781]; LMNB1 (BioGRID) [PMID 34079125]; LRCH3 (IntAct/BioGRID) [PMID 29467281].
SEPTIN10 interacts with LSM8 (BioGRID) [PMID 21988832]; MPHOSPH9 (BioGRID) [PMID 34079125]; MRPL12 (IntAct/BioGRID) [PMID 28514442, 33961781]; MYO5C (BioGRID) [PMID 34079125]; N4BP2 (BioGRID) [PMID 34079125]; NIN (BioGRID) [PMID 34079125]; NRBF2 (BioGRID) [PMID 34079125]; NUDT19 (BioGRID) [PMID 34079125]; NUPR1 (BioGRID) [PMID 32780723]; OFD1 (BioGRID) [PMID 34079125]; PCM1 (BioGRID) [PMID 34079125]; PCNT (BioGRID) [PMID 34079125]; POLR1D (BioGRID) [PMID 35271311]; PPP1R14B (BioGRID) [PMID 26344197]; PRKN (BioGRID) [PMID 35256949, 35509820]; PSMC2 (BioGRID) [PMID 34079125]; PSMC4 (BioGRID) [PMID 34079125]; PSME4 (BioGRID) [PMID 22863883]; RAC1 (BioGRID) [PMID 31871319]; RALBP1 (IntAct/BioGRID) [PMID 28514442, 31980649, 33961781]; RAP1GDS1 (BioGRID) [PMID 34079125]; RBM11 (BioGRID) [PMID 34079125]; RET (BioGRID) [PMID 34079125]; RGPD5 (BioGRID) [PMID 34079125]; RGPD6 (BioGRID) [PMID 34079125].
SEPTIN10 interacts with RGS3 (IntAct/BioGRID) [PMID 28514442, 33961781]; RHOD (BioGRID) [PMID 31871319]; RHOF (BioGRID) [PMID 31871319]; RHOJ (BioGRID) [PMID 31871319]; RHOV (BioGRID) [PMID 31871319]; RNF214 (BioGRID) [PMID 34079125]; SEPTIN1 (IntAct/BioGRID) [PMID 26186194, 28514442, 33961781]; SEPTIN11 (IntAct/BioGRID) [PMID 28514442, 33961781, 34079125, 35271311]; SEPTIN12 (IntAct/BioGRID) [PMID 26186194, 28514442, 33961781]; SEPTIN14 (IntAct/BioGRID) [PMID 28514442, 33961781]; SEPTIN2 (IntAct/BioGRID) [PMID 26344197, 28514442, 33961781, 34079125, 35271311]; SEPTIN3 (IntAct/BioGRID) [PMID 26186194, 28514442, 33961781]; SEPTIN4 (IntAct/BioGRID) [PMID 28514442, 33961781]; SEPTIN5 (IntAct/BioGRID) [PMID 22939629, 25416956, 26344197, 28514442, 33961781, 34079125]; SEPTIN6 (IntAct/BioGRID) [PMID 26186194, 28514442, 33961781, 34079125]; SEPTIN7 (IntAct/BioGRID) [PMID 25416956, 26344197, 28514442, 30021884, 33961781, 34079125]; SEPTIN8 (IntAct/BioGRID) [PMID 26344197, 28514442, 33961781, 35271311]; SEPTIN9 (IntAct/BioGRID) [PMID 28514442, 33961781, 34079125]; SH3KBP1 (BioGRID) [PMID 19531213]; SIPA1L1 (BioGRID) [PMID 34079125]; SIRT1 (BioGRID) [PMID 34079125]; SIRT2 (BioGRID) [PMID 34079125]; SLAIN2 (BioGRID) [PMID 34079125]; SLC3A2 (BioGRID) [PMID 34079125]; SNX6 (BioGRID) [PMID 34079125].
SEPTIN10 interacts with SPAG5 (BioGRID) [PMID 34079125]; SSX2IP (BioGRID) [PMID 34079125]; SUGT1 (BioGRID) [PMID 34079125]; TBC1D31 (BioGRID) [PMID 34079125]; TBKBP1 (BioGRID) [PMID 34079125]; TCP1 (BioGRID) [PMID 34079125]; TGS1 (IntAct/BioGRID) [PMID 26496610]; THOC7 (BioGRID) [PMID 34079125]; TRIM11 (IntAct/BioGRID) [PMID 28514442, 33961781]; TRIM67 (BioGRID) [PMID 36215168]; TRIP11 (BioGRID) [PMID 34079125]; TTC1 (BioGRID) [PMID 34079125]; WHAMMP3 (BioGRID) [PMID 33961781]; XPO1 (BioGRID) [PMID 26673895]; YTHDC1 (BioGRID) [PMID 21988832]; ZRANB1 (BioGRID) [PMID 35944360].